jnk1
Homo sapiens, Harmonizome dataset Phosphosite Textmining Biological Term Annotations

Set type: biological term
Association: protein-biological term associations by occurrence of biological term in abstracts of publications describing phosphosite on protein
Measurement: association by text-mining

Genes (61):
- NRL (neural retina leucine zipper)
- NR4A1 (nuclear receptor subfamily 4 group A member 1)
- APBB2 (amyloid beta precursor protein binding family B member 2)
- TP53 (tumor protein p53)
- RPS6KA5 (ribosomal protein S6 kinase A5)
- WWOX (WW domain containing oxidoreductase)
- BCL2 (BCL2 apoptosis regulator)
- CTBP1 (C-terminal binding protein 1)
- H3-3B (H3.3 histone B)
- MAPK3 (mitogen-activated protein kinase 3)
- STMN2 (stathmin 2)
- CDC25B (cell division cycle 25B)
- SIRT1 (sirtuin 1)
- BAD (BCL2 associated agonist of cell death)
- ETV6 (ETS variant transcription factor 6)
- SP1 (Sp1 transcription factor)
- AR (androgen receptor)
- APP (amyloid beta precursor protein)
- MCL1 (MCL1 apoptosis regulator, BCL2 family member)
- CTNNB1 (catenin beta 1)
- ETS1 (ETS proto-oncogene 1, transcription factor)
- CDKN1A (cyclin dependent kinase inhibitor 1A)
- STAT3 (signal transducer and activator of transcription 3)
- H3C1 (H3 clustered histone 1)
- IRS1 (insulin receptor substrate 1)
- ITCH (itchy E3 ubiquitin protein ligase)
- NFATC4 (nuclear factor of activated T cells 4)
- RXRA (retinoid X receptor alpha)
- NFKBIA (NFKB inhibitor alpha)
- MAPK1 (mitogen-activated protein kinase 1)
- RUNX2 (RUNX family transcription factor 2)
- MAP2K3 (mitogen-activated protein kinase kinase 3)
- RPS6KB1 (ribosomal protein S6 kinase B1)
- IRF3 (interferon regulatory factor 3)
- YAP1 (Yes1 associated transcriptional regulator)
- MAPK10 (mitogen-activated protein kinase 10)
- UBXN1 (UBX domain protein 1)
- EIF4EBP1 (eukaryotic translation initiation factor 4E binding protein 1)
- DAXX (death domain associated protein)
- MAP2K4 (mitogen-activated protein kinase kinase 4)
- PXN (paxillin)
- AKT1 (AKT serine/threonine kinase 1)
- STAT5A (signal transducer and activator of transcription 5A)
- RPS6KA1 (ribosomal protein S6 kinase A1)
- NR3C1 (nuclear receptor subfamily 3 group C member 1)
- MAPK9 (mitogen-activated protein kinase 9)
- RBM17 (RNA binding motif protein 17)
- GSK3B (glycogen synthase kinase 3 beta)
- SHC1 (SHC adaptor protein 1)
- MAPT (microtubule associated protein tau)
- BMAL1 (basic helix-loop-helix ARNT like 1)
- SH2D3A (SH2 domain containing 3A)
- ATF2 (activating transcription factor 2)
- HES1 (hes family bHLH transcription factor 1)
- ELK1 (ETS transcription factor ELK1)
- MAPK14 (mitogen-activated protein kinase 14)
- MAPK8IP3 (mitogen-activated protein kinase 8 interacting protein 3)
- STAT1 (signal transducer and activator of transcription 1)
- MAPK8 (mitogen-activated protein kinase 8)
- JUN (Jun proto-oncogene, AP-1 transcription factor subunit)
- ELF4 (E74 like ETS transcription factor 4)
